# Angiokeratoma

Organism: Homo sapiens
Source: Harmonizome dataset DISEASES Text-mining Gene-Disease Association Evidence Scores 2025
Set type: disease
Association: gene-disease associations from automated text-mining of biomedical literature
Measurement: association by text-mining

Genes (79):
GLA, FUCA1, NAGA, FUCA2, UGCG, MANBA, CTSA, ETFA, RPL36A-HNRNPH2, ACE, PRKAG2, GLB1, NEU1, ALB, PSAP, CD34, LAMP2, A4GALT, WT1, NPPB, PECAM1, SLC2A1, UMOD, ASAH1, MYBPC3,
OGA, IDUA, GALC, RPL36A, RPL36AL, NOTCH3, IDS, HNRNPH2, NPC1, MYH7, NPB, MYL3, PROX1, ARSA, ARSB, CST3, ZCCHC14, SMAD9, KRIT1, AGA, SMPD1, COL4A2, ACTC1, PKP2, NEU3,
PDPN, GABBR2, CHIT1, COL4A1, REN, TTR, FLNC, SI, FOS, RBM20, KCNN4, GALNS, NPC2, METTL18, GM2A, MGAM, TNNT2, GPRASP2, AARS2, A3GALT2, MAN2C1, LAMP1, MTOR, LMNA, AAGAB,
TEX13A, PRKCH, MYH14, NINJ2
